# positive regulation of ureteric bud formation

Organism: Canis lupus familiaris
Source: Gene Ontology annotations
Aspect: biological process
Evidence codes: IEA electronic annotation

Any process that increases the rate or extent of the developmental process pertaining to the initial formation of the ureteric bud from the Wolffian duct.

Genes annotated directly (3):
- GATA3 (GATA binding protein 3): involved in, IEA
- GDNF (glial cell derived neurotrophic factor): involved in, IEA
- SIX4 (SIX homeobox 4): involved in, IEA

Identifier: GO:0072107
Parent terms: is a regulation of ureteric bud formation; is a positive regulation of animal organ morphogenesis; is a positive regulation of epithelial tube formation
Regulates: positively regulates ureteric bud formation
